tffviiamapkcfosmmp7
Homo sapiens, Harmonizome dataset GeneRIF Biological Term Annotations

Set type: biological term
Association: gene-biological term associations from literature-supported statements describing functions of genes
Measurement: association by literature curation

Genes (7):
- F3 (coagulation factor III, tissue factor)
- F7 (coagulation factor VII)
- FOS (Fos proto-oncogene, AP-1 transcription factor subunit)
- MAPK1 (mitogen-activated protein kinase 1)
- MAPK14 (mitogen-activated protein kinase 14)
- MAPK3 (mitogen-activated protein kinase 3)
- MMP7 (matrix metallopeptidase 7)
